midbrain
Homo sapiens, Harmonizome dataset TISSUES Text-mining Tissue Protein Expression Evidence Scores

The middle of the three primary divisions of the developing vertebrate brain or the corresponding part of the adult brain. (BRENDA Tissue and Enzyme Source Ontology, BTO_0000138)

Set type: tissue
Association: protein-tissue associations from automated text-mining of biomedical literature
Measurement: association by text-mining

Genes (1348):
TH, HTR1A, GDNF, FOS, TAC1, CHAT, SLC6A4, TPH1, NTS, PITX3, OTX2, OPRM1, BDNF, DRD2, PORCN, GAD2, FGF8, PDYN, SLC18A2, TECTA, ACHE, EN1, GBX2, MAOB, CALB1,
EN2, PENK, CHRNA4, NPS, LMX1A, HCRT, CCK, LRRK2, DDC, SNCA, PVALB, CNR1, IGKV1-17, WNT1, SHH, POMC, NPY, CRH, LMX1B, MAOA, TPH2, NR4A2, DBH, OTX1, PNOC,
NRTN, PAX2, LHB, EFNA2, SLC17A6, GFAP, GABBR1, GAD1, CALB2, BCS1L, GRIA1, NGF, TRH, GNRH1, DAD1, SST, PINK1, SNCB, SOD2, SNCAIP, SEMG1, MNX1, UCN, GAL, HTR2C,
FTL, MAPT, RBFOX3, GYPE, CASP3, GRM1, NOL3, FEV, SLC6A2, GCH1, HTR3A, PNMT, DECR1, PSENEN, CDNF, GDF5, GRM5, FTH1, ABAT, FGF2, NES, GNRH2, COMT, PRKN, BCHE,
POU4F1, OPRL1, DRD3, PAX6, NTF3, CAT, MAP2, DMBX1, SLC17A8, GPX1, GPX4, GPX5, AIF1, FOXA2, PARK7, GHRL, NTF4, GRIN2A, PSPN, CREB1, CRHR1, CA4, DTNA, FGF1, TACR1,
GRIN2B, GRM2, JUN, EFNA5, FGF20, RLN3, SDF4, GLB1, SYP, SLC17A7, EPHB3, ADCY2, FGF17, GRIA4, NTN1, ATP13A2, CARTPT, FOSB, TRIM37, NDUFB11, TIMELESS, SIX3, EPHA3, FGFR1, PPP1R1B,
OPRK1, MARCHF7, ENO2, TACR3, CALCA, FAAH, HELT, MME, SLC6A3, TAAR1, KCNN3, FERD3L, NKX2-2, ATXN3, ESR1, SLC11A2, PTK7, C19orf12, CSPG5, CCKAR, PAX7, MANF, CCKBR, LEP, EMX2,
PAX3, NOTCH1, CNTF, KCNJ9, WNT8B, ACE, BAX, PANK2, EPHA4, ESR2, SYN1, SNCG, PTH2, MAP4, CALM1, EPHA8, NTSR1, MAB21L2, ADCYAP1, NOC2L, ASCL1, EGR1, NPB, CALM2, SGPL1,
RET, CALM3, NPW, KCNJ12, GAP43, TRPV1, MYRF, HMOX1, GLI1, GBX1, HSPA4, VIM, PTN, SLC18A3, EFNB1, ALDH1A1, DRD1, AKT1, AVP, NPBWR1, GPR37, CP, RXFP3, POU4F2, GRM4,
IL1B, SMUG1, ISM1, CRHR2, GHSR, NPFF, INS, RICTOR, PDE10A, WDR45, HDC, NPHS1, OPN4, NEUROG2, ADORA1, MAPK8, SLC1A2, GRP, NRG1, DRD4, VIP, TRPC7, EMX1, FSCN1, UNC5C,
LSAMP, EPHA7, OXTR, DCX, ARTN, HTR1B, HTR1F, SLC32A1, IRX3, TAL2, GBA1, DNTT, NCAM1, GRM7, HTT, DNAJB1, CDK5, SLC17A5, MSX1, EPHA5, MBP, EPHB1, RGS10, RELN, PAX5,
GSX1, MOBP, ALB, GLUL, TF, MGAM, PTGS2, AP2B1, OXT, FOXG1, ABCE1, GRIN2D, UBE2K, PTCH1, CDH7, MAP1B, AQP4, SEMA3F, VTA1, FGFR2, UBE2S, EPHB2, SLC6A1, FOXN4, TAC3,
ACP4, ROBO3, SURF1, EIF4G2, CHRNA5, TNF, GFRA1, AHI1, LRRN1, TLE4, PTEN, ISL1, IRX6, CORT, GRM8, GRIA2, GSR, SLC40A1, CDH19, NEFM, TOR1A, HOMER1, CNOT2, IRX2, NEFL,
MECP2, MEA1, ACO1, AP2M1, BTBD9, NTSR2, LEPR, CA1, SP6, GALR1, HSPA8, PRL, NR3C1, TSPO, PYY, HCRTR1, DSC3, CAMK2G, GRIK1, SLC1A3, PRNP, PITX2, WNT3A, LGALS4, OPRD1,
TNC, DST, L1CAM, PCDH19, NEFH, ADRA2C, DNAH8, ISL2, AP1M2, CHRNA6, ROBO2, GATA2, OGDH, CDH8, HOXB1, PCDH11Y, NQO1, POLG, CA13, UBC, CLOCK, TMCC3, CHRNA3, DCC, PCDH11X,
TARDBP, PAQR8, ERBB4, STK38, IARS1, RPS27A, FGF3, ADA, RGS14, THOC6, HES5, GALR3, IGLON5, SOX1, CDH22, NGFR, PCNA, TMEM245, SEMA3C, EDA, NOG, RD3, FBXO7, TGFB1, CASP9,
CDH2, MAB21L1, DES, MAPK14, TXNL4B, HSD11B2, SLC10A4, XPNPEP1, UBB, GALR2, NKX2-1, TFIP11, NPAT, HOXB9, AR, NPTXR, RGS2, CDAN1, KCNJ6, NRCAM, SEPTIN5, PPP4C, INPP5E, SEMA3A, FUS,
CFAP47, AKR7A2, KCNJ11, MIR133B, ARRB2, BCL2L1, KNG1, GLS2, PREP, SHISA6, TP53, AGAP1, FGFR3, NDUFA1, TAP1, RPGRIP1L, AGA, NPSR1, TFRC, EFNB2, WNT5A, UTS2, LHX9, ALPP, TACR2,
CDC5L, FOXA1, ANKRD23, SKOR1, HCN2, GJD2, DAO, ZIC1, NRP2, CGA, HCRTR2, MTOR, MC4R, SCG5, PACRG, TBR1, TYR, OR52L1, OR2J3, OR2J4P, CC2D1A, LRCH4, ADRA2A, BECN1, PPARG,
FOXB1, DYRK1A, STRN, RNASEH2A, IGF1, FAM53A, SCG2, NEUROG1, NF1, ACO2, UNCX, SLC38A1, GLS, BARHL1, DBX2, MEIS2, ALPG, PSEN1, CRYZ, ALPL, SV2C, MAP3K13, ELAVL3, IGLL5, CHRM2,
CNPY1, RYK, RTN4, HTR1D, LRP5, ABCC8, HRH3, PTH2R, CAST, HMX1, DLD, RGS11, AGRP, NCF4, SEMA3D, GLP1R, PLXNA4, DLST, LINGO3, GIGYF2, CBS, NFE2L2, COX5A, JAG2, CDH4,
FOXRED1, PTP4A2, LAP3, FAT1, IRX1, CPE, HCN1, AIMP2, EDN1, CHRNB4, IL6, OTP, SMO, CA2, PDE2A, SCGN, DOP1B, GRIA3, RFX5, OGG1, APOE, GLI2, BLVRA, UCN2, SEMA3E,
TGFB3, RXFP4, MTERF4, POU4F3, NTNG1, TRNAU1AP, VAX2, SOX21, BCL2, NKX6-1, HDAC9, PAQR7, LHX2, DLL1, ACTB, CASK, GNRHR, OR2L13, SSTR2, GAPDH, DRAXIN, APP, THAP1, PER2, FOXP2,
GRIN1, DNM2, PDE1A, IRX4, GRIK4, GSTA4, HOXD1, IREB2, TFAM, ACTG1, ADCY1, SYN3, SCP2, OLFM2, MEIS1, BSX, DUSP6, PRELID2, ZNF746, ZFHX4, CSPP1, AIFM1, PISD, SNAP23, APAF1,
CRIPAK, KCNJ2, SYT17, GSTA1, NEUROD1, VPS35, ESS2, NSF, PTPN12, TWNK, APOD, PTPRD, CNP, CAMK2A, RGS7, HOXA2, TEK, TAS2R5, FLRT2, CEP290, AUTS2, DBX1, CALCB, KCNJ4, LMCD1,
ZIC5, SYT11, GSTA3, HNF4A, SELENOH, GSTA2, MAPK3, CYP2E1, HAND2, NUDT4, NPBWR2, NPPA, ANPEP, FAIM, GPR62, CRYAB, PGLYRP3, PARP1, NNMT, PSMC1, TRPC3, NGB, DZIP1, FGF16, NUFIP2,
CYTL1, CHRD, GCG, KLF10, C9orf72, TPP1, CNTNAP4, SLC19A3, QDPR, SNRPB, THY1, LDB1, SOX2, ITGA8, PAF1, WWC2, OR11H1, APBB1, PLXNA2, S100B, CREBBP, PHOX2A, B3GAT1, TAS2R13, SELENOM,
SULT2B1, ODC1, PPY, MAP3K12, AKAP5, MCHR1, NLGN3, SLC6A15, GDAP1L1, CDO1, PTS, SLC6A17, OXR1, EBF2, GSK3B, PLA2G1B, SPRY1, OTUD4P1, OTUD4, RGS4, POU3F3, TFAP2A, SSTR1, BMP4, BAIAP3,
GLI3, SLC6A7, QPRT, EFNB3, SUCLG2, SPA17, NKX1-1, GNRHR2, TUBA1A, SYVN1, GRK5, FTMT, SULT4A1, AGT, OLIG2, SOX14, H3-7, TTC12, RGPD3, SIM2, PAWR, H3-3B, H3-3A, IDH3B, HMX3,
DCTN1, CHGB, DLG3, NDUFB1, HK1, GPR52, REN, ZIC2, DNAJB6, CDH11, HOMER2, MECOM, KMO, GUCY2C, SKP1, SNAP25, NPR1, HOXA1, NOS1, FGF5, CA3, NF2, PNPLA6, PTPN11, PLEKHG4,
FN1, FGF4, RAB29, YWHAH, SLC25A14, SIM1, CPLX1, HEXA, RBPJL, SYT1, PLCG1, GNPTAB, NR4A3, SPTA1, MIR9-1HG, TAS2R50, OLFM1, UBR7, NTNG2, NRP1, KIF1A, RNF19A, GPR155, GRK6, KCNC1,
ALDH2, PDHA1, EIF2AK3, PLEKHF1, PGRMC1, CD68, LOX, SEMA6D, SRGAP2, NPHP1, SEMA3B, UBE3C, ADORA2A, KCNJ3, PPIF, CIRSR, HSD3B1, MMP3, PHF1, FGF9, ZFHX3, NAA25, CAPN7, FOXD3, TRPC5,
CASP8, FYN, GPHN, ZIC4, LRRTM4, LINGO1, GALP, RASGRF2, ADCY8, NPC1, DDIT3, GPR82, DLX1, BMP7, GRIN3A, ARNT, HCFC2, GPR6, UBN1, CHRNB2, NTRK2, TNFRSF1A, RGS9, DVL3, HEPH,
SRC, HM13, CDKN1C, TRHDE, PTDSS1, NIPSNAP2, PAX8, ZFP62, SCN10A, KISS1R, RXFP1, GPR63, CYP2D6, SEMA4C, BAG5, GPR61, MICAL3, IL6ST, STMN2, PPP1R12A, CCL2, CC2D1B, INA, UBE3A, ZCCHC12,
GRIN2C, NMB, MFGE8, GLDN, FOXR1, TCF7L2, GDA, CAMK2B, TMEM67, PUS10, ELANE, CCR2, FGFR4, KCNJ14, BOC, NECAB2, FOXM1, OR13H1, ITGAM, RGS8, CLIP1, UTS2R, ADH4, RHO, NPFFR2,
UCN3, NCAN, CSN1S1, MAPK1, ATXN2, TRPC1, WARS1, HCN4, ADH7, RPIA, CLDN11, CELF4, GRHL2, SIX6, CTSD, CYP26A1, UNC80, MMD, VEGFB, SORT1, FAM162A, NRXN3, PTDSS2, NOS3, RUNDC3A,
HESX1, ARPP21, AADAT, SYN2, RTN4R, RIT2, CYP2D7, AHR, DARS2, PRUNE1, CYB561, HRH1, SRY, KCNAB1, RAB3A, PGC, IDH3G, DMRTA2, ZNF219, LINGO2, SYNC, ANXA6, HSP90AA1, NPAS2, PRLH,
QRFPR, FTO, KCNA4, ZNF503, FOXK2, PAG1, TAC4, SYNGR3, CES1P1, TTK, SYNGR1, SV2B, CA14, CSK, PGM3, CLCN2, USP39, NENF, LGI2, EGLN1, CAPS, MEF2D, CDH9, USP19, ETV5,
CELSR2, KCNA2, GMDS, LGI4, NME6, FZD1, TMEFF1, UBE2D3, UBE2M, TRPM2, LPO, FOXK1, FZD3, GAK, CPSF4, LANCL1, CHRM5, KCNC2, PPP1R14C, TOM1, NKX2-8, RPS3, KYAT1, NPAS1, ZDHHC2,
DAGLB, GCHFR, TPM1, ATXN7, FOXJ2, LOC102724852, FEZF2, BHLHE22, NPPC, PLB1, ACRBP, CUL1, HTR5A, MMUT, GNB5, SYNGR2, XPR1, PTPN5, SON, ATOX1, HYAL2, RNF216, ALDH5A1, SOX5, SLC17A1,
PEX13, SAP30BP, UCHL3, BOD1, LMO3, CYP27A1, WWOX, ECI1, ARRB1, PLXNA3, PRKCE, FKTN, SLC17A9, BRD2, KLF7, DTNB, HCN3, KCNK1, B3GALT1, KSR2, NOCT, SPAM1, FARP2, SLC29A4, GABRA2,
RAB40AL, SACS, PLEKHB1, ZFP42, LYPLA1, NXPH1, NELL2, FKBP1B, TNR, NRG3, RAPH1, IDUA, FJX1, MYOC, CRYGD, RGS17, IKBKG, RANBP2, CAPN15, BRI3, RGS20, TTC8, DPF1, FECH, SLC9A2,
SMAD5-AS1, SLC9A9, CYB5R1, LGI3, SPINK1, NDUFS1, RNF139, ANAPC5, EI24, KCNK5, SUFU, GRM3, CNIH2, GDF7, TRAP1, TRHR, ACKR5, FZD8, NDUFS3, CLSTN1, ESRRB, GPR50, CRBN, SCN1B, UBE2G1,
SLC9A5, RPTN, CHAF1A, ATOH7, SLC9A6, APEH, CADPS, KCNK9, COX17, PICK1, PRLHR, LRIG1, AVPR1A, BDH2, LARS1, PPP1R17, OMG, EMG1, COQ7, MED12, METRN, NR2C1, ACD, REXO2, KLF9,
HHIP, HYOU1, MYO5A, ZBTB48, HTR3B, PLXNA1, PRKACA, KCNK3, EPRS1, ANKK1, BCAT2, KLK15, NUMB, MCHR2, PAH, PLP1, DUSP1, RGMB, LFNG, SNX27, RGMA, PTCH2, EDN2, ADCYAP1R1, COPS2,
NIN, GALC, TAS2R10, CTSA, MYEF2, NCKAP1, NOP56, KLHL27, CNDP2, CRABP1, NFASC, SPHK1, RCVRN, QRFP, TSN, VPS72, PSMA3, ELF2, UCP2, CHM, SLC35E2B, GLRX2, DBNL, RPS19BP1, SLC1A6,
SPOCK1, RAC3, HTRA2, RGS6, PREPL, RAC1, PLCB3, FMR1, DEAF1, RNF17, SALL4, NALCN, OR1E1, RBPMS, CALY, PAGE5, B4GALNT1, DVL2, EMP3, FAF1, GPM6A, MSRA, NDUFAF2, CEND1, IL13RA1,
ADRA1B, CRHBP, PHF6, PTPN9, CDC37L1, SV2A, KCNC4, PLCE1, CRCP, MAP6, KCNK18, MIB1, CNTN4, ESYT1, GPR88, FXN, TMEM51, HDAC2, MPEG1, GJB5, SEPTIN4, HAP1, CTNNBIP1, SNX10, PCP4,
CLCF1, PGAM2, PIK3CG, PRKCG, PRAMEF6, ZBTB32, RO60, SH3BGRL, NMD3, GSTM1, DKK1, SATB2, TRPM3, BPHL, PRPH2, ANTXR2, LHX8, APLP2, TRAPPC4, GDAP1, ABCA2, ARHGDIA, GABARAPL1, PTPRS, CLK1,
SLC9A1, RASGRP1, BTNL2, EPHA6, MLF1, ATF2, SGCA, NDEL1, FGF22, E2F3, KTN1, UST, PGAM1, PPM1F, WTIP, HOMER3, FRY, SYT4, NACC1, URI1, RPAIN, BPGM, NEBL, SLITRK5, REPS2,
SIX1, ADRA1D, SYT7, FSD1, RLN1, MC5R, TENM1, PRELP, UNC13B, CALCR, SLC4A8, IGSF6, SLC9A3, HAND1, CD200, ARNT2, NMUR1, PLCB4, RBPJ, RPL26, PLCD1, GLRX5, NEUROD6, ABCG4, SLC25A27,
KIRREL3, SELENOI, NARS1, KCNK4, NCOR2, SCG3, PRDX1, SNRPN, LHX5, ANOS1, CDS2, CHPF, WNT7A, GSTM2, CHRDL1, CXCL6, TIAM1, BCL2L11, HSPA14, B4GALT6, KCNMA1, SLC25A12, NMS, KCNJ8, KCNK10,
HERPUD1, TMEFF2, SLC30A2, PSD, RBX1, TRAK1, CPEB1, TFR2, TECTB, GRM6, MAP2K1, ROBO1, S100A10, PMCH, HNRNPM, KCNH5, KIF1B, DOCK11, PRDX5, CTSC, CUTA, SOX13, ACCS, ROM1, DVL1,
CNGB3, UACA, CPLX2, PDE7A, CHURC1, PBX2, CRMP1, KCNJ5, INSC, SOX18, DAGLA, HLA-DOB, MGLL, WNT10B, RXRG, BNIP3, GABRD, SOX3, CAMKK2, WNT2, BBS2, CYLD, LMBR1
